GO term: mitochondrial chromosome
Species: Candida albicans SC5314
Database: Gene Ontology annotations
Description: A chromosome found in the mitochondrion of a eukaryotic cell.
Identifier: GO:0000262
Parent terms: is a chromosome; part of mitochondrial nucleoid
Aspect: cellular component
Evidence codes: IEA electronic annotation; IPI physical interaction

Genes annotated directly (2):
- MGM101 (Mgm101p): located in, IEA
- HFL1 (DNA polymerase epsilon noncatalytic subunit): located in, IPI PMID:39370643
